# RSF complex (GO:0031213)

Organism: Homo sapiens
Source: miEAA, GO Annotations indirect mature

microRNAs (80):
- hsa-miR-151a-5p
- hsa-miR-8070
- hsa-miR-181c-5p
- hsa-miR-6776-5p
- hsa-miR-548f-3p
- hsa-miR-3171
- hsa-miR-4487
- hsa-miR-410-3p
- hsa-let-7a-2-3p
- hsa-miR-21-5p
- hsa-miR-466
- hsa-miR-4679
- hsa-miR-8485
- hsa-miR-181d-5p
- hsa-miR-767-5p
- hsa-miR-606
- hsa-miR-4511
- hsa-miR-508-5p
- hsa-miR-4793-3p
- hsa-miR-138-2-3p
- hsa-miR-4267
- hsa-miR-107
- hsa-miR-363-3p
- hsa-miR-1-3p
- hsa-miR-92b-3p
- hsa-miR-493-5p
- hsa-miR-500a-3p
- hsa-miR-6736-5p
- hsa-miR-661
- hsa-let-7g-3p
- hsa-miR-4482-3p
- hsa-miR-424-5p
- hsa-miR-5582-3p
- hsa-miR-3160-3p
- hsa-miR-7703
- hsa-miR-4764-3p
- hsa-miR-526b-5p
- hsa-miR-25-3p
- hsa-miR-548az-3p
- hsa-let-7c-3p
- hsa-miR-877-3p
- hsa-miR-6512-5p
- hsa-miR-4262
- hsa-miR-32-5p
- hsa-miR-651-3p
- hsa-miR-193b-3p
- hsa-miR-218-5p
- hsa-miR-548a-3p
- hsa-miR-3133
- hsa-miR-558
- hsa-miR-6830-5p
- hsa-miR-1262
- hsa-miR-103a-3p
- hsa-miR-4789-3p
- hsa-miR-100-5p
- hsa-miR-4635
- hsa-miR-367-3p
- hsa-miR-548ar-3p
- hsa-miR-186-5p
- hsa-miR-99a-5p
- hsa-miR-101-3p
- hsa-miR-542-3p
- hsa-miR-92a-3p
- hsa-miR-6512-3p
- hsa-miR-548e-3p
- hsa-miR-155-5p
- hsa-miR-181a-5p
- hsa-miR-4789-5p
- hsa-miR-766-3p
- hsa-miR-144-3p
- hsa-miR-6849-3p
- hsa-miR-618
- hsa-miR-181b-5p
- hsa-miR-3667-5p
- hsa-miR-561-5p
- hsa-miR-6720-5p
- hsa-miR-4701-3p
- hsa-miR-99b-5p
- hsa-miR-6742-3p
- hsa-miR-4643
